Organism: Mus musculus
Source: Rat Genome Database disease ontology annotations
Evidence codes: IAGP association of genotype and phenotype; ISO sequence orthology

Genes annotated directly (1):
- Unc13d (unc-13 homolog D): IAGP from MouseDO; ISO from CTD; ISO from OMIM; 1 more | susceptibility, ISO PMID:14622600

Disease: familial hemophagocytic lymphohistiocytosis 3
A hemophagocytic lymphohistiocytosis that has material basis in a mutation of the UNC13D gene on chromosome 17q25.1.
Identifier: DOID:0110923
Synonyms: FHL3; HLH3; HPLH3; UNC13D-RELATED CONDITION
Parent terms: is a autosomal recessive disease; is a Familial Hemophagocytic Lymphohistiocytoses
